Gene list: peripheral nervous system disease
Species: Homo sapiens
Database: Harmonizome dataset DISEASES Text-mining Gene-Disease Association Evidence Scores
Description: A nervous system disease that affects the peripheral nervous system. (Human Disease Ontology, DOID_574)
Set type: disease
Association: gene-disease associations from automated text-mining of biomedical literature
Measurement: association by text-mining

Genes (681):
TTR, MAG, PNPLA6, PMP22, CST7, B2M, MPZ, INS, MBTPS2, SEPTIN9, AKR1B1, GSN, TAC1, CALCA, COL6A1, GJB1, PPY, APCS, CD79A, ALB, NGF, NPS, ABHD12, FKBP1A, MAP6D1,
GAN, EGOT, PTPN13, CES1P1, CD4, PORCN, GCG, NFASC, EGR2, TNF, NOTCH1, LSR, HBA2, MFN2, DPYSL5, HBA1, CAMP, MTMR2, NPY, ACHE, IFNB1, GDAP1, IL1B, SH2D2A, HMGA2,
PSD2, SKAP2, PALM3, SEPTIN5, BMP2, SH3TC2, GLDN, MBP, MLN, NTF3, DBH, SST, POMC, PSMD9, IL6, TNFRSF1B, FIG4, SKOR1, SEC14L1, CD1E, PRX, CFAP126, CRP, LYZ, ACE,
SLC12A6, POLG, GET1, NDRG1, CTSA, SACS, IGF1, CCK, CNTN2, CBR4, BTBD9, CD6, HSF4, PSD4, KLK8, PSD3, HFM1, IVD, DNAH17, EDC4, REN, AVP, TMTC1, PHYH, TACR1,
RIMBP2, ALPG, VEGFA, ALPP, ALPL, ARHGEF10, REXO2, AAAS, APOA1, IFT122, AVPR2, BCS1L, ATXN3, LCK, GPC3, F8, PTH, NF1, ELP1, GIP, SPG11, PRUNE1, KIN, TWNK, MAP2K5,
LITAF, IGLJ3, CD68, IFNA1, GAD2, ALLC, PSD, BGLAP, CDC42EP5, KIF5A, DHH, PARP14, SEPTIN7, CHST1, AGER, ARSA, PIK3R5, GABBR1, GALC, BDNF, GAST, PPT1, CNTNAP1, CCN2, IFNA2,
BCHE, MARCHF6, PDSS2, B3GAT1, ZDHHC23, OSGIN2, TYMP, CD86, GINS1, SAP30BP, AMPH, ANKLE2, CLDN5, HLA-C, CDK13, AFG3L2, PKIA, NF2, IL1RN, CNTN3, PMP2, FRMPD1, TH, GALK2, LMNA,
AIF1, ATF3, MARCHF7, CAPN15, BMP2K, WDFY2, CLDN11, NPPA, SETX, PSMD13, HLA-DRB1, HADHA, DMXL2, DPYSL4, HADHB, HCN3, ATP1A4, FA2H, CNTF, CST3, SLC25A19, PRSS21, PCSK7, TTC34, LIN9,
SBF2, NEFL, VASN, ICAM1, CCL2, CPA5, CXCL9, LAX1, AP5Z1, EDA, YIPF4, HCRT, SLC33A1, LARS1, MPO, NDUFB11, WAPL, MMP9, IDS, AJAP1, INF2, IAPP, SRMS, HCN4, AMD1,
CCNA2, SEPTIN14, SPAST, MGAM, PHGDH, CHAT, SOD2, KNG1, CXCL10, MLNR, PEX7, FOS, GDNF, CBL, ZFYVE27, NDUFA5, HLA-DQB3, ATP1B2, GGT1, GCH1, APOA2, DNAJB9, IL2RA, NBAS, CD1B,
PER1, IVL, PYY, TF, ALAD, INPP5J, NIN, SPG21, PIDD1, CPN1, LDHC, CD276, SLC25A15, CLEC2A, CYREN, CINP, SORD, ADRA1A, SIGLEC7, ERLIN2, CBS, HLA-DPB1, FTL, FTH1, NPTX2,
CLIC2, TNXB, TRIM21, PARP9, FCGR2B, PLA2G1B, SOX21, SULT2B1, PDLIM2, ENO2, RICTOR, ACAN, PIK3C2A, NUMBL, NPPB, VIP, PNKP, FGF7, TNXA, NEFH, FGD4, CSGALNACT1, SAA1, TRPM8, SAA2,
OMD, SEPTIN11, CRCP, GFAP, CLEC10A, AMBP, CCR2, RTKN, SSX2B, PRDM16, IDUA, APOA4, MRPL49, NRCAM, DNAH8, IGLL5, SRPX2, TTC39A, GOT1, TGFB1, RBP4, AMPD2, EMP3, HNRNPH1, SPTLC1,
KCNJ5, MNT, C1QC, CCL3, SPTA1, PRTN3, AMPD1, ZCCHC7, SNRPD1, ASGR2, MME, HHAT, HSF1, LY96, TRH, ETS2, DENND2B, TSKU, EPM2A, CNTN1, KLHL27, PTGDS, ADAM2, SYCP3, PRSS50,
RPIA, KCNK6, FOXL2, SRSF2, CCR1, GRM6, SEMA3F, MBD5, BLOC1S6, BIN3, RBFOX3, CRLF1, ARHGEF1, CCL23, IHH, CHST3, SYNM, MAD2L2, UBE2K, RRM1, BMP3, THEM4, DLAT, INA, SEPTIN1,
HCN1, FBXW2, GALR2, C5, HLA-DRB4, ZC3H12D, SERPINA2, AANAT, TBX1, PGRMC1, SPAG7, KCNJ3, IRX2-DT, TAF8, GRM4, HCN2, SLC1A2, RFX1, SEMA3A, MUSK, LCAT, CSNK2A1, DCD, FBXO17, HAND1,
PPARGC1B, ANKRD11, LRBA, CD27, UBA52, SH3BP5, PMF1, SCGB3A1, NRP1, NDUFS2, HLA-DQB1, ARSB, CEBPD, HTN3, MRC1, SIK1, SELL, MMP3, TK1, MATK, UBIAD1, GGT2P, OCLN, IK, KNL1,
DPT, AKR7A3, WDR20, SAA4, NMU, SCN10A, AKT3, CNOT2, ETV3, GALE, C5AR1, NCF1C, PPP3R1, SPHK1, GAL, SPTB, PTGS2, SHD, GPR148, NCF1, ECE1, PIM1, ADAR, IL1A, KNTC1,
PENK, RETREG1, EDN1, PEX10, ITGA3, SUMF2, GRIN2A, MLPH, IL17A, CTSS, SZRD1, NELFCD, MON1A, EPHA2, ITGA4, SMTNL1, BSN, P2RY1, THAP1, KCNH6, VCL, GPI, FLAD1, CRBN, COL5A1,
WNK1, EHMT1, MFAP2, AGK, PDLIM5, SS18, YIPF1, MMP10, NHLRC1, BRS3, SCN9A, RAMP1, PDIA3, RIPK4, SNCB, DST, MLX, CYGB, LACTB, ARHGEF12, SLC67A1, B4GALNT2, GRHL1, LHB, HNF1A,
LGALS7, NCS1, KRT81, EFNA5, CHAD, NAGLU, FOXP3, FAP, LST1, CEL, HP, PCP2, MID2, DMRTA1, HPR, CES1, COL2A1, AGRP, FGB, IGLV5-52, ADGRV1, LRP5, NTS, C1QA, SETD1A,
TOP3A, GNAS, SPG7, GPR162, CHRNA4, GRM1, EWSR1, WFS1, ADO, C1orf167, ANXA3, S100B, GAP43, ANO1, C4A, CD55, LPIN1, TNFRSF21, KLRD1, DAXX, RFXANK, NPC1, GPANK1, MAGEC1, HLA-DMA,
BCR, CASK, PTPRN, SLC18A3, NFIC, NFIX, GLG1, CFP, HM13, CLEC11A, RAET1E, SQLE, ZNF135, FRS2, F3, WARS1, KLRB1, BANK1, TRAF3, GYPC, PNMA1, KAT8, NANP, CDSN, FUS,
MLLT3, AOC2, CALCRL, MYOG, VAPA, PNMA2, VIM, MANBA, AHSG, FMN1, IFNG, PDHX, SLC18A2, CCR5, CYP7A1, MTHFR, HLA-DRB5, KRT14, MYOD1, TNFRSF1A, CLDN1, CTLA4, CD1D, MAPK14, CLDN7,
VIT, MSR1, BLK, SLC2A9, LAMA2, FYB1, EEA1, FLNA, FCGRT, REEP5, PRNP, PER2, SP7, NTRK1, CTSH, CALCR, ASGR1, CCL27, PMM2, ATP1A1, WASHC5, XK, ASPN, TBX21, SV2A,
CLEC3A, IDH2, FCGR2A, TNFRSF13C, CBLIF, IBSP, CLEC2B, REEP1, CLU, CD83, GZMB, CARD17P, HSPG2, TARDBP, PART1, PPBP, BSCL2, ALDH3A2, TNC, ABO, PIK3CG, KRT86, KLRC1, CD46, POLG2,
TYRO3, CYP27A1, FASLG, IDH1, ZFYVE26, ADA, NCAM1, TJP1, IL5, CABIN1, SREBF1, FAH, HLA-A, PRIMA1, RAB3GAP1, EDNRB, PSPH, APPL1, MGP, PARP1, TIMP2, APOD, LPO, ECI1, TRO,
ANPEP, HPRT1, TYR, HPD, ITGA2, MEIS1
